Disease: Mycoplasma pneumoniae pneumonia
Species: Xenopus laevis
Database: Alliance of Genome Resources disease annotations
Description: A bacterial pneumonia that is caused by the bacterial species Mycoplasma pneumoniae. The symptoms include chest pain, chills, dry cough which is not bloody, excessive sweating, fever, headache and sore throat.
Identifier: DOID:13276
Synonyms: cold agglutinin positive pneumonia; mycoplasmal pneumonia; mycoplasma pneumonia; mycoplasma pneumonias; pneumonia due to Eaton's agent; pneumonia due to mycoplasma pneumoniae
Parent terms: is a bacterial pneumonia; is a Mycoplasma Infections
Evidence codes: IEA electronic annotation

Associated genes (10):
- ada.2.S (adenosine deaminase, gene 2 S homeolog): marker via orthology, IEA based on ADA (Hsa)
- ada.L (adenosine deaminase L homeolog): marker via orthology, IEA based on ADA (Hsa)
- ada.S (adenosine deaminase S homeolog): marker via orthology, IEA based on ADA (Hsa)
- crp.2.L (C-reactive protein, pentraxin-related, gene 2 L homeolog): marker via orthology, IEA based on CRP (Hsa)
- crp.2.S (C-reactive protein, pentraxin-related, gene 2 S homeolog): marker via orthology, IEA based on CRP (Hsa)
- crp.4.L (C-reactive protein, pentraxin-related, gene 4 L homeolog): marker via orthology, IEA based on CRP (Hsa)
- crp.L (C-reactive protein, pentraxin-related L homeolog): marker via orthology, IEA based on CRP (Hsa)
- galc.L (galactosylceramidase L homeolog): marker via orthology, IEA based on GALC (Hsa)
- tnf.L (tumor necrosis factor L homeolog): marker via orthology, IEA based on TNF (Hsa)
- tnf.S (tumor necrosis factor S homeolog): marker via orthology, IEA based on TNF (Hsa)
